Set: PMC10610064__F1
Species: Homo sapiens
Database: Harmonizome dataset PFOCR Pathway Figure Associations 2024
Description: ABL Kinase Activation and Signaling in Solid Tumors (Pathway Figure Optical Character Recognition, )
Study: PMC10610064
Link: https://pfocr.wikipathways.org/figures/PMC10610064__F1.html
Set type: pathway
Association: protein-pathway associations extracted from figures in published literature
Measurement: association by literature curation

Genes (11):
- ABI1 (abl interactor 1)
- ABL1 (ABL proto-oncogene 1, non-receptor tyrosine kinase)
- ABL2 (ABL proto-oncogene 2, non-receptor tyrosine kinase)
- CCND1 (cyclin D1)
- CXCR4 (C-X-C motif chemokine receptor 4)
- DAB1 (DAB adaptor protein 1)
- MTOR (mechanistic target of rapamycin kinase)
- NQO1 (NAD(P)H quinone dehydrogenase 1)
- RHO (rhodopsin)
- SRC (SRC proto-oncogene, non-receptor tyrosine kinase)
- TRIO (trio Rho guanine nucleotide exchange factor)
